microRNA set: mesonephric duct morphogenesis (GO:0072180)
Species: Homo sapiens
Database: miEAA, GO Annotations indirect mature

microRNAs (7):
hsa-miR-1271-5p hsa-miR-200c-3p hsa-miR-21-5p hsa-miR-219a-5p hsa-miR-451a hsa-miR-520c-3p hsa-miR-93-5p
